Organism: Arabidopsis thaliana
Source: Gene Ontology annotations
Aspect: biological process
Evidence codes: IBA biological aspect of ancestor; IDA direct assay; IEA electronic annotation

Genes annotated directly (2):
- AT1G69190 (Dihydropterin pyrophosphokinase / Dihydropteroate synthase): acts upstream of or within, IDA PMID:17289662 | involved in, IBA; IEA
- AT4G30000 (Dihydropterin pyrophosphokinase / Dihydropteroate synthase): involved in, IBA; IEA

Genes annotated directly: involved in, IEA (10):
ADCL, AT2G21550, AT3G07270, emb1997, FOLB1, FOLB2, FOLB3, GLA1, THY-1, THY-2

Further genes annotated to more specific terms (16):
- 5-FCL (5-formyltetrahydrofolate cycloligase)
- AT2G20830 (folic acid binding / transferase)
- AT2G38660 (Amino acid dehydrogenase family protein)
- AT3G12290 (Amino acid dehydrogenase family protein)
- AT4G00600 (Amino acid dehydrogenase family protein)
- EDA36 (Pyridoxal phosphate (PLP)-dependent transferases superfamily protein)
- EMB3127 (Amino acid dehydrogenase family protein)
- MTHFR1 (methylenetetrahydrofolate reductase 1)
- MTHFR2 (methylenetetrahydrofolate reductase 2)
- SHM1 (serine transhydroxymethyltransferase 1)
- SHM2 (serine hydroxymethyltransferase 2)
- SHM3 (serine hydroxymethyltransferase 3)
- SHM4 (serine hydroxymethyltransferase 4)
- SHM6 (serine hydroxymethyltransferase 6)
- SHM7 (serine hydroxymethyltransferase 7)
- THFS (10-formyltetrahydrofolate synthetase)

GO term: tetrahydrofolate biosynthetic process
The chemical reactions and pathways resulting in the formation of tetrahydrofolate, 5,6,7,8-tetrahydrofolic acid, a folate derivative bearing additional hydrogens on the pterin group.
Identifier: GO:0046654
Synonyms: tetrahydrofolate anabolism; tetrahydrofolate biosynthesis; tetrahydrofolate formation; tetrahydrofolate synthesis
Parent terms: is a folic acid-containing compound biosynthetic process; is a tetrahydrofolate metabolic process
Child terms with annotated genes: tetrahydrofolate interconversion (16)
